severe congenital neutropenia 8
Caenorhabditis elegans, Alliance of Genome Resources disease annotations

An autosomal dominant severe congenital neutropenia characterized by decreased neutrophils and onset of recurrent bacterial infections in early infancy that has material basis in heterozygous mutation in the SRP54 gene on chromosome 14q13.2.

Identifier: DOID:0112135
Synonyms: autosomal dominant severe congenital neutropenia 8 with or without pancreatic dysfunction and/or neurological abnormalities; SCN8; SDSL; severe congenital neutropenia 8, autosomal dominant, with or without pancreatic dysfunction and/or neurologic abnormalities; severe congenital neutropenia, autosomal dominant 8; Shwachman-Diamond syndrome-like
Parent terms: is a autosomal dominant severe congenital neutropenia
Evidence codes: IEA electronic annotation

Associated genes (1):
- F21D5.7 (Signal recognition particle 54 kDa protein): implicated via orthology, IEA based on SRP54 (Hsa), SRP54 (Sce)
